# N-(long-chain-acyl)ethanolamine deacylase activity

Organism: Caenorhabditis elegans
Source: Gene Ontology annotations
Aspect: molecular function
Evidence codes: IEA electronic annotation; ISS sequence or structural similarity

Catalysis of the reaction: H2O + N-(long-chain-acyl)ethanolamine = ethanolamine + a fatty acid.

Genes annotated directly (2):
- faah-1 (Fatty acid amide hydrolase 1): enables, IEA
- Y55D5A.3 (N-acylethanolamine-hydrolyzing acid amidase subunit beta): enables, IEA; ISS

Identifier: GO:0047412
Synonyms: acylethanolamine amidase activity; N-(long-chain-acyl)ethanolamine amidohydrolase activity; N-acylethanolamine amidohydrolase activity
Parent terms: is a hydrolase activity, acting on carbon-nitrogen (but not peptide) bonds, in linear amides
